Set: PMC10486718__F2
Species: Homo sapiens
Database: Harmonizome dataset PFOCR Pathway Figure Associations 2024
Description: Schematically representing the signal transduction and biological activities induced by androgen in ER-negative breast cancer cells (Pathway Figure Optical Character Recognition, )
Study: PMC10486718
Link: https://pfocr.wikipathways.org/figures/PMC10486718__F2.html
Set type: pathway
Association: protein-pathway associations extracted from figures in published literature
Measurement: association by literature curation

Genes (8):
SMAD3, RAC1, PAK1, EGF, SRC, SMAD2, TLN1, SGK1
